GO term: phosphatidylcholine metabolic process
Species: Escherichia coli K-12
Database: Gene Ontology annotations
Description: The chemical reactions and pathways involving phosphatidylcholines, any of a class of glycerophospholipids in which the phosphatidyl group is esterified to the hydroxyl group of choline. They are important constituents of cell membranes.
Identifier: GO:0046470
Synonyms: phosphatidylcholine metabolism
Parent terms: is a glycerophospholipid metabolic process
Aspect: biological process
Evidence codes: IEA electronic annotation

Genes annotated directly (1):
- rssA (putative patatin-like phospholipase RssA): involved in, IEA
